Organism: Homo sapiens
Source: ChEA3 tissue library, brain
Content: genes co-expressed with the factor in samples of this tissue

Co-expressed genes (300):
HSP90AB1, SLC17A1, PTBP2, MAPK1IP1L, TRA2A, DPRXP6, MTND4P11, FAM117B, ARID2, LCLAT1, ANP32E, TRIM59, RSL24D1P4, MTCO3P31, EIF4E, CHORDC1, TOB1, MIER1, SAR1A, CDY2A, ZIC2, OACYLP, TMEM41B, TBL1XR1, ZNF433,
XRRA1, FANCD2, BNIP3P36, WEE1, PAN3, BARD1, SULT6B1, TGFBR1, TMEM33, EIF2S3, BAG4, CKS2, CSNK1A1, HSP90AA1, TOR1AIP2, ANKRD10, ZNF121, TLK1, MTF2, ARRDC3, SRP9, LIX1, C9orf72, MMS22L, ZNF286A,
UTY, SCUBE3, CFL1P5, PPP1CB, SINHCAF, RP4-733B9.1, MIDEAS, SKIL, RP11-15E1.4, ZNF562, TP53BP1, WTAP, IAH1, MDM4, TRAPPC2, THRAP3, KIF23, RP11-598O8.1, AKAP13, KRT18P12, RP11-157K17.5, THUMPD1, OCLN, SRSF6, NUP107,
BNIP3P17, DCUN1D1, HIF1A, RP11-490K7.4, ZIC5, MPHOSPH9, TMEM154, ARF6, FAM171B, PDK1, RP11-16E23.4, CASP2, MTPAP, STRN3, CNOT9, PAFAH1B2, SBNO1, NUSAP1, RGPD5, EIF3E, CHP1, STIL, PDCD4, KLHL28, CTC-359D24.3,
RP11-15E18.5, CBX5, SKIDA1, SET, RO60, CAPZA1, EYA3, BMS1, FNIP1, RDH16, RP11-572P18.1, ZNF662, IGDCC4, AC005237.2, MRPL42, BNIP3L, CXADR, H3-3B, COX15, RAD52, PARD6B, LINC02898, PPP6R3, AC130464.1, MED12L,
DCLRE1C, PPIAP1, FAM76A, RAB33B, RAP2C, HIBCH, SLX4IP, NEDD1, INO80D, REST, ZNF410, ZFHX4, TMEM209, AASS, DCUN1D4, TMEM236, SKA1, GNAI3, ABCB10P3, CCNT1, AEBP2, CLCA3P, LDHAL6CP, EFNA5, SRGAP2C,
MYF6, NUP43, DCDC1, BRCA2, HSPH1, USP22, RAP2B, DERL2, STK17B, KMT2E, ETNK1, AC007312.3, BROX, SSBP2, RP1-102E24.6, FIRRM, CYP4F11, KPNA2, TIA1, LYL1, SLC22A25, ECT2, HSPD1, UBR2, POGZ,
PAPOLG, WNK3, SLC9C1, TOM1L1, ZNF207, TSPAN6, ZBTB26, POTEH, DCAF13, ABCC6P1, DNAJC16, WNT8B, ALG10B, TIMM23B, HMGCS1, SPTLC1, CTSL3P, DDX3Y, OGA, MTO1, LBR, SUGT1, C1orf56, SLC5A1, TSC22D2,
LDHB, ZNF543, ING3, SEC22B, SPDYE8, DCP2, RRM1, METTL15, CALM2, ZNF292, HBP1, SRSF10, SRGAP2B, CENPC, CACUL1, ZNF823, DRC11L, DPYSL2, AKR1B15, NDC80, OR14A2, PHIP, GGNBP1, SLC10A1, SLU7,
ORC3, ZNF814, TMEM256P2, DFFA, PPP2R5C, HNRNPH1, UBE2W, KIF20A, SPDYE11, CEP97, POGLUT1, ZNF451, DIPK2A, OR2A9P, TMED4, RPL7P49, EIF1AD, DNAJB4, RP4-735N21.1, CTD-2353N24.1, AL365202.1, SDCBP, ERO1A, RPL17P50, GPN1,
DAAM1, RPL7, AFG2A, ZPBP2, EIF2S1, SPDYE9, QRICH1, METTL3, TRPM7, FAM24B, N4BP2, CCNB1, ZNF518B, DDX5, ZNF124, AP3M1, LSM12, VN1R1, EEF1AKMT3, MXD1, ANKRD20A19P, HTRA4, MOB1A, CRYZ, PABPC1P3,
ZNF586, ACSM2A, CSPG4P12, TTK, WDR48, C18orf54, CTD-2554C21.2, RP11-360D2.2, HAPSTR1, HTN1, SEC14L6, RNFT1, THADA, PTEN, POLQ, PSMA1, WEE2, AC008072.1, ZNF254, CDK1, GALR1, SLC39A11, DHX36, RP11-62J1.3, RAD51B

Transcription factor: ZNF709 (zinc finger protein 709)
